Organism: Macaca mulatta
Source: Gene Ontology annotations
Aspect: biological process
Evidence codes: IBA biological aspect of ancestor; IEA electronic annotation

Genes annotated directly (2):
- GAS2L1 (growth arrest specific 2 like 1): involved in, IBA
- MAPRE1 (microtubule associated protein RP/EB family member 1): involved in, IBA

Genes annotated directly: involved in, IEA; IBA (4):
STMN1, STMN2, STMN3, STMN4

Genes annotated directly: involved in, IEA (4):
- CLASP1 (cytoplasmic linker associated protein 1)
- CLASP2 (cytoplasmic linker associated protein 2)
- SKA2 (spindle and kinetochore associated complex subunit 2)
- SKA3 (spindle and kinetochore associated complex subunit 3)

Genes annotated directly: involved in, IBA; IEA (4):
SKA1, MAPRE2, STMND1, GAS2L2

Further genes annotated to more specific terms (57):
ABL1 TBCD TOGARAM1 BMERB1 CDH5 CAMSAP1 FIGNL1 CIB1 CAMSAP2 CDK5RAP2 APC2 GBA2 CLIP3 NUMA1 PAK1 FES TTBK2 RPS3 MAP1B DCTN1 PRUNE1 CKAP5 KIF21A SLAIN1 DRG1
NAV3 MAPT TAOK1 KATNB1 ANKRD53 MAP2 ATXN7 APC CKAP2 NME7 CLIP1 SPAST AKAP9 ARL2 SLAIN2 HDGFL3 MAP1S MAP4 MAP1A LOC720054 MAPRE3 ARHGEF2 SNCA TUBB4A NAT9
AURKB TPX2 CAMSAP3 GIT1 MECP2 PSRC1 INPP5J

GO term: regulation of microtubule polymerization or depolymerization
Any process that modulates the frequency, rate or extent of microtubule polymerization or depolymerization by the addition or removal of tubulin heterodimers from a microtubule.
Identifier: GO:0031110
Parent terms: is a regulation of microtubule cytoskeleton organization
Regulates: regulates microtubule polymerization or depolymerization
Child terms with annotated genes: negative regulation of microtubule polymerization or depolymerization (31); positive regulation of microtubule polymerization or depolymerization (27); regulation of microtubule polymerization (39); regulation of microtubule depolymerization (31)
